Organism: Homo sapiens
Source: ChEA3 tissue library, urinary
Content: genes co-expressed with the factor in samples of this tissue

Co-expressed genes (300):
CYP11B1, STAR, CYP21A2, CYP11A1, CIMIP2B, GML, HSD3B2, INHA, CYP17A1, GSTA3, DLK1, TNXA, SCARB1, TM7SF2, NTSR2, FDX1, PROK1, ZDHHC19, PHYHIP, CLEC4GP1, MVD, SULT2A1, AADAC, AMHR2, MGARP,
VWA5B2, TUBB4A, ALAS1, FNDC4, AC073464.6, CYP11B2, CELA1, APOC1, RBM22P3, IGKV6D-21, AGRP, PABPN1L, CTD-3187F8.15, EPHX1, AS3MT, LIPE, FDXR, AC138472.4, NGEF, LDLR, DHCR7, EBP, GRAMD4, RASA4B, RFKP2,
RP11-790I12.3, PIP4P1, MVK, FDPS, MSMO1, MTND1P7, LRRC73, GSTA4, CYP51A1, MAPK4, RAB20, CALB2, RP11-263F14.3, LSS, MRAP, DUSP26, FCN2, FGFR3P1, SHISA4, CPB1, IDI1, WI2-88277B6.1, PNMA8B, WNT11, RP11-960H2.1,
DHCR24, CARTPT, ACSS2, C8G, RP11-296C13.1, CTD-3187F8.6, GRAMD1B, JAZF1, NXPH1, RP11-317P15.6, BORCS6, CTD-2526A2.5, RP11-12N13.2, ALPL, RARRES2, INSIG1, CCDC69, TMEM52, ABTB2, SH3BP5, KCNK3, RP11-815D16.1, LYNX1, ERG28, RP11-94D20.1,
HMGCR, POR, C1QC, SEPTIN4, RP11-1113L8.2, VSIG4, ZNF275, RP3-416J7.1, CYP21A1P, CTD-2206N4.5, FADS2, NSDHL, RP11-434D2.8, RP11-293F5.8, PLBD2, CDHR1, AOX1, F13A1, PYY2, RP11-480G7.3, HES6, HMGCS1, RNASE1, BABAM2, CREBL2,
SIGLEC26P, HNRNPRP2, OR13C7, TKFC, OR4C16, PTPRH, MPV17L2, RP11-404F10.5, HSD3BP2, KLHDC8B, ZFAND5, NDRG4, ABCD1, CAMK2N2, GSTA1, SIAH2, MC2R, RGN, NPTX2, PAPSS2, KCNQ1, SLC8B1, LONP1, RHOB, SLC26A1,
CBLN4, STARD10, GATA6, HSPB6, RHBDD2, FADS1, TRAJ5, PORCN, GASK1B, ZNHIT2, IGHV3OR16-7, LSP1, IGHVIII-44, SQLE, SCAP, FAM222A, RPSAP34, TRIM60P5Y, ASB4, QPCT, RASA4CP, MMAB, FLYWCH2, OR5M8, C1QA,
NADK, SV2A, MCOLN1, FGG, PPP1R14A, RP11-723C11.2, PRKAR2B, C4B_2, RP11-44F14.4, CSDC2, UBXN6, ZNF444P1, AF038458.4, MGST1, SPTSSA, INAFM1, GPIHBP1, MOSPD3, TRAJ60, CRYBB1, WHR1, PHETA1, SIGLEC1, BLOC1S3, FOLR2,
ALAD, AVPI1, RP11-752P2.1, FOXO4, SLCO2B1, MRAS, CEBPB, CDKN1C, HSD17B12, TRIM60P8Y, APOE, SLC6A9, NECAB3, USP9YP2, CCN3, GFRA4, FDFT1, CD14, PDGFD, SOAT1, TMEM179, RP11-411G2.1, DNAJC12, HSPE1, USP51,
AC138647.1, C2, EPB41L1, DGAT1, WBP2, HLA-DMA, GNPTG, C11orf96, NRTN, SMIM10L2A, RILP, RP11-864G5.8, OR5D18, IFITM10, MAPK8IP1, AKAIN1, C1QB, KIAA0930, CTD-2555K7.3, SNX21, SORBS2, OR5BD1P, OR7A11P, RDX, ELOVL5,
PEG3, RP11-244K5.7, CHGB, MLXIPL, CYB5B, BRI3, NPC1, USP9YP26, PRSS36, RP1-137F1.3, TRBJ1-5, SEMA3B, GAS2L1, SLC46A1, PRADC1, HDHD3, CYB5R3, CTC-360J11.7, VTN, ACAT2, MRPS33P3, PEX10, TESK1, BBS2, PLTP,
RASA4, MOB4, RANBP10, CCN5, FNDC10, TMEM97, FADS6, HSPA8P17, KCNAB2, RP11-536C10.15, IGHV1OR21-1, OPN1MW2, DPM3, GET4, MTCO2P21, AC074338.5, NEIL2, BIN1, SPI1, CH507-42P11.8, QPRT, IRS2, SYBU, KNDC1, AC063976.1

Transcription factor: NR5A1 (nuclear receptor subfamily 5 group A member 1)
